Radicular Cyst
Homo sapiens, Harmonizome dataset DisGeNET Gene-Disease Associations

Link: https://www.disgenet.org/browser/0/1/0/C0034543
Set type: disease
Association: gene-disease associations curated from genetic association studies
Measurement: genetic association by data aggregation from genome-wide association and other genetic association studies

Genes (61):
B3GAT1, BCL2, CASP3, CD14, CD163, CD68, CD83, CD8A, CDH1, CXCL8, EDA, FGF2, FHIT, FN1, GLI1, HIF1A, HSPA14, HSPA4, HSPB1, HSPB2, HSPB3, HSPD1, HSPG2, ICAM1, IFNG,
IL10, IL17A, IL17D, IL1A, IL1B, IL27, IL6, KRT13, LGALS1, LGALS3, LGALS7, LGALS7B, MDM2, MME, MMP1, MMP13, MMP2, MMP9, MT-CO2, MYDGF, NME1, PDPN, PTCH1, PTGS2, SMO,
SPP1, TGFB1, TIMP1, TIMP2, TNF, TNFRSF11A, TNFRSF11B, TP53, TP63, VDR, VEGFA
